Organism: Mus musculus (genes given as human orthologs)
Source: Harmonizome dataset MPO Gene-Phenotype Associations
Set type: phenotype
Association: gene-phenotype associations from phenotyping studies of knockout mice
Measurement: association by various assays depending on phenotype

Genes (16):
- APRT (adenine phosphoribosyltransferase)
- CRIM1 (cysteine rich transmembrane BMP regulator 1)
- DNASE1 (deoxyribonuclease 1)
- HELLS (helicase, lymphoid specific)
- HMOX1 (heme oxygenase 1)
- NOS3 (nitric oxide synthase 3)
- RRM2B (ribonucleotide reductase regulatory TP53 inducible subunit M2B)
- SALL1 (spalt like transcription factor 1)
- SLC7A9 (solute carrier family 7 member 9)
- SMAD3 (SMAD family member 3)
- SPP1 (secreted phosphoprotein 1)
- SPTA1 (spectrin alpha, erythrocytic 1)
- SPTB (spectrin beta, erythrocytic)
- TGFB1 (transforming growth factor beta 1)
- TLR4 (toll like receptor 4)
- UMOD (uromodulin)

Gene list: renal tubular necrosis
morphological changes resulting from pathological death of renal tubular tissue; usually due to irreversible damage (Mammalian Phenotype Ontology, MP_0004154)
Link: http://www.informatics.jax.org/searches/Phat.cgi?id=MP:0004154
